Set: pull
Species: Homo sapiens
Database: Harmonizome dataset GeneRIF Biological Term Annotations
Set type: biological term
Association: gene-biological term associations from literature-supported statements describing functions of genes
Measurement: association by literature curation

Genes (10):
AR, COPS2, HDAC1, HDAC2, HDAC7, HLCS, KAT2B, KDM1A, KLF8, SEC31A
